Organism: Rattus norvegicus
Source: miEAA, TransmiR Tissues precursor

microRNAs (1):
- rno-mir-122

microRNA set: Liver
